GO term: positive regulation of phosphatidylinositol biosynthetic process
Species: Arabidopsis thaliana
Database: Gene Ontology annotations
Description: Any process that increases the frequency, rate or extent of the chemical reactions and pathways resulting in the formation of phosphatidylinositol.
Identifier: GO:0010513
Parent terms: is a regulation of phosphatidylinositol biosynthetic process; is a positive regulation of phospholipid biosynthetic process
Regulates: positively regulates phosphatidylinositol biosynthetic process
Aspect: biological process
Evidence codes: IMP mutant phenotype

Genes annotated directly (1):
- PCC1 (pathogen and circadian controlled 1): involved in, IMP PMID:23833195
